Organism: Homo sapiens
Source: Enrichr library Rare Diseases GeneRIF ARCHS4 Predictions
Set type: genes associated with a disease
Resource: https://www.ncbi.nlm.nih.gov/gene/about-generif

Genes (200):
TYROBP, ABTB1, FGR, CLEC7A, GRAMD1A, TCIRG1, RNF149, TLR8, FPR1, SOCS3, AP5B1, GBP2, LILRA6, MSC, PIK3AP1, N4BP1, SIGLEC9, CSF2RB, ADGRE2, LCP2, CHST15, LILRA5, MAN2B1, APOBR, LITAF,
MAPKAPK2, SIRPB1, IFNGR2, CEACAM3, ACSL1, CASP5, HLA-E, SPI1, MMP19, FMNL1, TAP1, TNFRSF10C, OSCAR, HCK, ITGAX, CCRL2, PLAUR, EHD1, TNFAIP2, SOD2, HLA-B, MPEG1, SMAP2, EFHD2, NCF1,
MGAT1, SQOR, TNIP1, PROK2, MOB3C, FCGRT, GPR132, TLR2, IRF1, MNDA, SECTM1, NCF4, ADAM8, SIGLEC5, OASL, CD40, STAT5A, TLR1, SIGLEC14, AQP9, C3AR1, TRAF1, TREML4, TNFRSF1B, KDM6B,
WAS, ALOX5, CLEC4E, CCR1, ELL, LRRC25, HLA-A, SBNO2, CCR5, IL1B, UNC93B1, CEBPB, IL10, SIRPB2, NFKB2, GLT1D1, CD68, MYO1F, STK40, CTSS, TLR4, SLC15A3, EMILIN2, ZC3H12A, LILRB2,
FPR2, CFP, PLBD1, NINJ1, NCF1B, NPL, CTSZ, ARRB2, DHX58, GPSM3, LAPTM5, HELZ2, MX2, HRH2, GMIP, RHOG, IER3, IL6R, ADORA2A, GRN, MXD1, P2RY13, ADGRE5, PTGS2, PIM3,
PIK3R5, LILRB3, BCL6, VSIR, METRNL, SIGLEC1, LGALS9, IL1RN, IL10RA, ARAP1, FCER1G, SLC2A6, PILRA, HK3, ELF4, VNN2, LYN, NFAM1, APOBEC3A, VASP, RASSF5, NOD2, AMPD3, PLEKHO2, GPR84,
EVI2B, SLC11A1, NADK, MAP2K3, PFKFB3, SLC43A2, ADGRG3, G0S2, SLAMF7, CD274, PPP1R18, IL17RA, ARHGAP27, TBXAS1, TREM1, CXCR2, RNF19B, SIRPA, TICAM1, HCAR2, LILRB4, OGFRL1, PRKCD, OGFR, VAV1,
ZDHHC18, LILRB5, MYO9B, C5AR1, AC018755.18, NCF2, TOM1, IRAK2, TRIM25, CYTH4, TYMP, RELB, STX11, RASGRP4, IL27, AOAH, THEMIS2, LILRB1, BCL3, CXCR1, PTAFR, CD4, NCF1C, DDX60L, HCLS1

Set: Tumor Necrosis Factor Receptor-Associated Periodic syndrome (TRAPS)
